Organism: Homo sapiens
Source: miEAA, miRTarBase mature

microRNAs (34):
hsa-miR-6891-5p hsa-miR-5700 hsa-miR-378a-5p hsa-miR-4510 hsa-miR-4773 hsa-miR-6127 hsa-miR-605-3p hsa-miR-128-3p hsa-miR-4457 hsa-miR-8059 hsa-miR-363-5p hsa-miR-6745 hsa-miR-6878-5p hsa-miR-4779 hsa-miR-6129 hsa-miR-6797-5p hsa-miR-185-5p hsa-miR-3173-3p hsa-miR-26b-5p hsa-miR-1249-5p hsa-miR-34a-5p hsa-miR-6130 hsa-miR-6133 hsa-miR-4471 hsa-miR-26a-5p
hsa-miR-6760-5p hsa-miR-877-5p hsa-miR-155-5p hsa-miR-877-3p hsa-miR-6804-5p hsa-miR-4533 hsa-miR-3190-3p hsa-miR-3202 hsa-miR-296-3p

microRNA set: UBR4
